# retinitis pigmentosa 45

Organism: Homo sapiens
Source: GenCC gene-disease validity submissions

Genes (1):
- CNGB1 (cyclic nucleotide gated channel subunit beta 1): strong (autosomal recessive, Labcorp Genetics (formerly Invitae)) PMID:11379879 PMID:15557452; definitive (autosomal recessive, G2P) PMID:11379879 PMID:15557452

Identifier: MONDO:0013413
